fungiform papilla formation
Homo sapiens, miEAA, miRPathDB GO Biological process mature

microRNAs (1):
- hsa-miR-34a-5p
